# 15579197-Table1

Organism: Homo sapiens
Source: Harmonizome dataset GeneSigDB Published Gene Signatures
Set type: PubMedID
Association: gene-PubMedID associations by PubMedID of publication reporting gene signature
Measurement: association by data aggregation

Genes (19):
- ABCA12 (ATP binding cassette subfamily A member 12)
- ATP1B1 (ATPase Na+/K+ transporting subunit beta 1)
- BRIP1 (BRCA1 interacting DNA helicase 1)
- CLK1 (CDC like kinase 1)
- CPOX (coproporphyrinogen oxidase)
- CSAD (cysteine sulfinic acid decarboxylase)
- CYP26A1 (cytochrome P450 family 26 subfamily A member 1)
- EPB41L3 (erythrocyte membrane protein band 4.1 like 3)
- H1-0 (H1.0 linker histone)
- IGFBP3 (insulin like growth factor binding protein 3)
- MAGEA1 (MAGE family member A1)
- MAGEA12 (MAGE family member A12)
- MYC (MYC proto-oncogene, bHLH transcription factor)
- NOTCH2 (notch receptor 2)
- PDCD4 (programmed cell death 4)
- POGZ (pogo transposable element derived with ZNF domain)
- SYCP2 (synaptonemal complex protein 2)
- TAF6L (TATA-box binding protein associated factor 6 like)
- TP53 (tumor protein p53)

Study: PMID:15579197
Link: http://genesigdb.org/genesigdb/signaturedetail.jsp?signatureId=15579197-Table1
